1-(5-ISOQUINOLINESULFONYL)-2-METHYLPIPERAZINE
Homo sapiens, DSigDB

Evidence: text mining of abstracts

Genes named with it (5):
- DDR2 (discoidin domain receptor tyrosine kinase 2): PMID 23000454, 20009568, 19931912, 19931912, 20888665, 20507646
- IL6 (interleukin 6): PMID 21130555, 21130555, 23231432, 23603058, 23603058, 20888665
- PRRT2 (proline rich transmembrane protein 2): PMID 23156733, 21250602, 20708295, 19931912, 20888665
- TNF (tumor necrosis factor): PMID 23231432, 22521197, 23603058, 23603058, 19931912, 24589179
- TRAPPC9 (trafficking protein particle complex subunit 9): PMID 24713815, 24269933, 23000454, 20826570, 20642691, 20642691
